UDP-glucosylation
Rattus norvegicus, Gene Ontology annotations

The covalent attachment of a UDP-glucose residue to a substrate molecule.

Identifier: GO:0097359
Parent terms: is a UDP-alpha-D-glucose metabolic process
Aspect: biological process
Evidence codes: IEA electronic annotation

Genes annotated directly (2):
- Uggt1 (UDP-glucose glycoprotein glucosyltransferase 1): involved in, IEA
- Uggt2 (UDP-glucose glycoprotein glucosyltransferase 2): involved in, IEA
